SPATA24
Homo sapiens, Harmonizome dataset Pathway Commons Protein-Protein Interactions

spermatogenesis associated 24.  (NCBI Entrez Gene Database, 202051)

Link: http://www.ncbi.nlm.nih.gov/gene/202051
Set type: interacting protein
Association: protein-protein associations from low-throughput or high-throughput protein-protein interaction data
Measurement: association by data aggregation

Genes (171):
DRC4, PRDX1, TUBA1A, RRBP1, PGD, SGPL1, ATP1A1, SYN2, MRPL16, PSMB6, PEBP1, DPYSL2, DTD1, TPI1, EIF5A, GSTM1, ERC2, TUBB8, TUBA4A, PSMA7, BOLA2, PCP4, DCD, TUBB, UBE2V1,
SH3BGRL2, ATP5F1A, LOX, DNAJA1, PSMA3, FAR1, TRIM21, PSMA5, PSMB1, GDI2, MSR1, PSMB7, PPP3R1, PSMA2, ALDOA, EEF1A1, RAB3C, GNAI1, XPOT, MYO1C, EXOC4, CDIPT, ITGA11, PGAM1, LDHAL6A,
ANGPT2, DNM1, CALCOCO2, DDAH1, FSCN1, HNRNPA2B1, ATP6V1G2, MDH1, FLOT2, FYCO1, RAB1A, TUBB3, SVOPL, GAPDH, ENO3, PEA15, TUBA1B, CEP290, PTPN11, HSPB1, RAB35, DYNLL1, MAPRE1, CALM1, ANXA2,
SERPINH1, NUP188, SEC16A, RAB14, KDM1A, PRKDC, VAMP2, CKM, NUDT3, SMN2, PSMB2, SQOR, MAG, ACTB, TUBA1C, PSMA1, CKB, TUBB6, ALB, PCP4L1, FLNC, YWHAB, CALU, MAP1B, HNRNPF,
HBA2, GPC4, PTAFR, GUK1, LTN1, PGK1, UCHL1, SKP1, FLG2, GDI1, IQGAP3, RNH1, RCN2, IQCB1, HADHB, PAFAH1B1, HRNR, ANKAR, EHD2, ECH1, CPLX1, NEFM, CAB39, LRRK2, YBX1,
HIRIP3, PFDN2, HSPA9, IGHG1, EXOC1, QDPR, TUBA4B, SLC25A3, NAP1L1, HSP90AA1, CRISPLD2, FLNA, FH, CNTNAP2, SLC5A3, THBS1, STXBP1, LPCAT2, EMD, DSG1, MYH9, CALB1, PSMA6, CKMT1A, TUBB4B,
SUV39H1, ASPH, TUBB2A, BPNT1, CAMK2D, TWF2, GRB10, HADHA, HSPA8, PSMB3, PSMB5, UBE2K, GEMIN4, PSMA4, UBE3B, FBXO2, HSPA5, GEMIN2, DSP, HSPA6, OXCT1
